microRNA set: mammary gland alveolus development
Species: Mus musculus
Database: miEAA, miRPathDB GO Biological process mature

microRNAs (2):
- mmu-miR-503-5p
- mmu-miR-664-3p
